Gene list: trim27
Organism: Homo sapiens
Source: Harmonizome dataset GeneRIF Biological Term Annotations
Set type: biological term
Association: gene-biological term associations from literature-supported statements describing functions of genes
Measurement: association by literature curation
tripartite motif containing 27. This gene encodes a member of the tripartite motif (TRIM) family. The TRIM motif includes three zinc-binding domains, a RING, a B-box type 1 and a B-box type 2, and a coiled-coil region. This protein localizes to the nuclear matrix. It interacts with the enhancer of polycomb protein and represses gene transcription. It is also thought to be involved in the differentiation of male germ cells. Fusion of the N-terminus of this protein with the truncated C-terminus of the RET gene product has been shown to result in production of the ret transforming protein. [provided by RefSeq, Jul 2008] (NCBI Entrez Gene Database, 5987)

Genes (3):
NOD2, PIK3C2B, TRIM27
